microRNA set: negative regulation of T cell mediated cytotoxicity (GO:0001915)
Species: Homo sapiens
Database: miEAA, GO Annotations indirect mature

microRNAs (93):
hsa-miR-6796-3p, hsa-miR-4499, hsa-miR-152-5p, hsa-miR-5583-3p, hsa-miR-1238-3p, hsa-miR-4770, hsa-miR-4779, hsa-miR-3198, hsa-miR-4653-3p, hsa-miR-1261, hsa-miR-519b-3p, hsa-miR-5094, hsa-miR-501-5p, hsa-miR-6516-5p, hsa-miR-4775, hsa-miR-301b-3p, hsa-miR-186-5p, hsa-miR-5047, hsa-miR-365b-3p, hsa-miR-151a-3p, hsa-miR-4463, hsa-miR-4789-3p, hsa-miR-130b-3p, hsa-miR-3121-5p, hsa-miR-130a-3p,
hsa-miR-4708-5p, hsa-miR-335-5p, hsa-miR-20b-5p, hsa-miR-500a-5p, hsa-miR-99a-3p, hsa-miR-6512-3p, hsa-miR-526b-3p, hsa-miR-152-3p, hsa-miR-362-3p, hsa-miR-670-3p, hsa-miR-519c-3p, hsa-miR-1243, hsa-miR-4276, hsa-miR-628-5p, hsa-miR-9-5p, hsa-miR-106a-3p, hsa-miR-3662, hsa-miR-1206, hsa-miR-519d-3p, hsa-miR-106b-5p, hsa-miR-20a-5p, hsa-miR-3133, hsa-miR-4633-5p, hsa-miR-5190, hsa-miR-4748,
hsa-miR-148b-3p, hsa-miR-26b-5p, hsa-miR-6720-5p, hsa-miR-4789-5p, hsa-miR-4695-5p, hsa-miR-93-5p, hsa-miR-148a-3p, hsa-miR-129-2-3p, hsa-miR-1301-3p, hsa-miR-5700, hsa-miR-129-1-3p, hsa-miR-1252-3p, hsa-miR-143-3p, hsa-miR-452-3p, hsa-miR-190a-3p, hsa-miR-454-3p, hsa-miR-6516-3p, hsa-miR-3941, hsa-miR-4641, hsa-miR-106a-5p, hsa-miR-183-5p, hsa-miR-4295, hsa-miR-7156-3p, hsa-miR-329-3p, hsa-miR-301a-3p,
hsa-miR-6088, hsa-miR-4309, hsa-miR-519a-3p, hsa-miR-365a-3p, hsa-miR-532-5p, hsa-miR-99b-3p, hsa-miR-377-3p, hsa-miR-3666, hsa-miR-603, hsa-miR-5011-5p, hsa-miR-6514-3p, hsa-miR-335-3p, hsa-miR-4464, hsa-miR-8485, hsa-miR-6811-3p, hsa-miR-17-5p, hsa-miR-4266, hsa-miR-651-5p
